Organism: Mus musculus
Source: Mouse Genome Informatics, Mammalian Phenotype annotations of single-gene genotypes

Genes whose perturbation gives this phenotype (14):
- Padi4 (peptidyl arginine deiminase, type IV): Padi4<tm1.1Ywan>/Padi4<tm1.1Ywan> PMID:20733033
- Nod2 (nucleotide-binding oligomerization domain containing 2): Nod2<tm1Flv>/Nod2<tm1Flv> PMID:19139201
- Clec4n (C-type lectin domain family 4, member n): Clec4n<tm1.2Mgne>/Clec4n<tm1.2Mgne> PMID:24343653
- Ffar2 (free fatty acid receptor 2): Ffar2<tm1Dgen>/Ffar2<tm1Dgen> PMID:19865172
- Tmem268 (transmembrane protein 268): Tmem268<em1Cheyy>/Tmem268<em1Cheyy> PMID:38730209
- Relb (Relb proto-oncogene, NFKB subunit): Relb<tm1Brv>/Relb<tm1Brv> PMID:9164938
- Btk (Bruton agammaglobulinemia tyrosine kinase): Btk<xid>/Btk<xid> PMID:15117762
- Syk (spleen tyrosine kinase): Syk<tm1Tyb>/Syk<tm1Tyb> PMID:19797524
- Nckap1l (NCK associated protein 1 like): Nckap1l<m1Iri>/Nckap1l<m1Iri> PMID:19015308
- Clcn3 (chloride channel, voltage-sensitive 3): Clcn3<tm1Lamb>/Clcn3<tm1Lamb> PMID:16522634
- Plaur (plasminogen activator, urokinase receptor): Plaur<tm1Mlg>/Plaur<tm1Mlg> PMID:15240745
- Plau (plasminogen activator, urokinase): Plau<tm1Mlg>/Plau<tm1Mlg> PMID:15240745
- Itgam (integrin alpha M): Itgam<tm1Bll>/Itgam<tm1Bll> PMID:9077544; Itgam<tm1Myd>/Itgam<tm1Myd> PMID:8986723; Itgam<tm1Myd>/Itgam<tm1Myd> PMID:19797524
- Cd47 (CD47 antigen (Rh-related antigen, integrin-associated signal transducer)): Cd47<tm1Fpl>/Cd47<tm1Fpl> PMID:8864123

Phenotype: impaired neutrophil phagocytosis
reduced ability of neutrophils to internalize particulate matter
Identifier: MP:0002467
Parent terms: is a abnormal neutrophil physiology; is a abnormal vesicle-mediated transport
